GO term: sprouting angiogenesis
Species: Bos taurus
Database: Gene Ontology annotations
Description: The extension of new blood vessels from existing vessels into avascular tissues, this process includes the specialization of endothelial cells into leading tip and stalk cells, proliferation and migration of the endothelial cells and cell adhesion resulting in angiogenic sprout fusion or lumen formation.
Identifier: GO:0002040
Parent terms: is a angiogenesis
Child terms with annotated genes: cell migration involved in sprouting angiogenesis (12); blood vessel endothelial cell proliferation involved in sprouting angiogenesis (3); endothelial tip cell fate specification (1)
Aspect: biological process
Evidence codes: IBA biological aspect of ancestor; IEA electronic annotation; ISS sequence or structural similarity

Genes annotated directly (3):
- LOXL2 (lysyl oxidase like 2): involved in, IEA; ISS; IBA
- E2F8 (E2F transcription factor 8): involved in, ISS; IEA
- E2F7 (E2F transcription factor 7): involved in, ISS; IEA

Genes annotated directly: involved in, IBA (6):
LOC512869, VEGFA, VEGFB, PGF, RECK, NRP1

Genes annotated directly: involved in, IEA (5):
- SEMA3E (semaphorin 3E)
- OTULIN (OTU deubiquitinase with linear linkage specificity)
- THBS1 (thrombospondin 1)
- PTK2B (protein tyrosine kinase 2 beta)
- ANGPT1 (angiopoietin 1)

Genes annotated directly: involved in, ISS (4):
- JMJD6 (jumonji domain containing 6, arginine demethylase and lysine hydroxylase)
- NAXE (NAD(P)HX epimerase)
- RSPO3 (R-spondin 3)
- TEK (TEK receptor tyrosine kinase)

Further genes annotated to more specific terms (16):
AKT1, BMP4, CDH5, CLEC14A, DLL1, EFNB2, EHD4, FGF2, GPLD1, GREM1, ITGB1BP1, MIA3, MMRN2, NRARP, PIK3R3, SRF
